Organism: Homo sapiens
Source: miEAA, NPInter precursor

microRNAs (2):
hsa-mir-181c, hsa-mir-320a

microRNA set: TUB
